Organism: Drosophila melanogaster
Source: FlyEnrichr library GO Biological Process GeneRIF Predicted zscore
Set type: genes predicted for the term from their co-expression with genes already linked to it

Genes (13):
pzg, gro, pod1, Akap200, BubR1, cos, Wnt5, Lam, Ino80, Src42A, Chro, arm, XNP

Gene list: smoothened signaling pathway (GO:0007224)
